SETDB1 (part 4 of 4)
Homo sapiens, Harmonizome dataset ENCODE Transcription Factor Targets

SET domain, bifurcated 1. This gene encodes a histone methyltransferase which regulates histone methylation, gene silencing, and transcriptional repression. This gene has been identified as a target for treatment in Huntington Disease, given that gene silencing and transcription dysfunction likely play a role in the disease pathogenesis. Alternatively spliced transcript variants of this gene have been described.[provided by RefSeq, Jun 2011] (NCBI Entrez Gene Database, 9869)

Link: http://www.ncbi.nlm.nih.gov/gene/9869
Set type: transcription factor
Association: target gene-transcription factor associations by binding of transcription factor near transcription start site of gene
Measurement: transcription factor DNA-binding by ChIP-seq

Genes, continued:
SLC11A2, SLC12A2, SLC12A4, SLC12A6, SLC12A9, SLC13A3, SLC13A5, SLC16A1, SLC16A13, SLC16A5, SLC16A9, SLC17A4, SLC17A5, SLC19A2, SLC1A3, SLC1A5, SLC20A1, SLC20A2, SLC22A12, SLC22A14, SLC22A15, SLC22A31, SLC22A9, SLC23A1, SLC25A11,
SLC25A12, SLC25A13, SLC25A14, SLC25A16, SLC25A19, SLC25A20, SLC25A21, SLC25A22, SLC25A24, SLC25A28, SLC25A29, SLC25A3, SLC25A32, SLC25A33, SLC25A35, SLC25A36, SLC25A37, SLC25A38, SLC25A39, SLC25A4, SLC25A40, SLC25A42, SLC25A44, SLC25A46, SLC25A5,
SLC25A5-AS1, SLC25A53, SLC25A6, SLC26A2, SLC26A6, SLC26A8, SLC27A1, SLC27A2, SLC27A3, SLC27A5, SLC29A2, SLC2A10, SLC2A11, SLC2A13, SLC2A4, SLC30A1, SLC30A10, SLC30A3, SLC30A5, SLC30A6, SLC30A7, SLC30A9, SLC31A1, SLC32A1, SLC33A1,
SLC33A2, SLC34A2, SLC35A1, SLC35A2, SLC35A3, SLC35A4, SLC35A5, SLC35B1, SLC35B2, SLC35B3, SLC35B4, SLC35C1, SLC35D2, SLC35D3, SLC35D4, SLC35E1, SLC35E3, SLC35F2, SLC35F5, SLC35G2, SLC36A1, SLC37A3, SLC37A4, SLC38A1, SLC38A12,
SLC38A2, SLC38A6, SLC38A7, SLC38A9, SLC39A1, SLC39A10, SLC39A11, SLC39A14, SLC39A2, SLC39A6, SLC39A8, SLC39A9, SLC3A2, SLC40A1, SLC43A1, SLC43A2, SLC44A1, SLC44A2, SLC45A2, SLC45A4, SLC46A1, SLC46A3, SLC49A4, SLC4A1, SLC4A10,
SLC4A1AP, SLC52A2, SLC52A3, SLC5A11, SLC5A2, SLC5A6, SLC60A2, SLC66A3, SLC67A1, SLC67A2, SLC68A1, SLC6A6, SLC6A8, SLC6A9, SLC71A1, SLC75A1, SLC7A11, SLC7A2, SLC7A5P2, SLC7A6, SLC7A6OS, SLC8B1, SLC9A1, SLC9A5, SLC9A8,
SLC9B1, SLC9B2, SLC9C2, SLCO4C1, SLEAR, SLF1, SLF2, SLFN11, SLFN12, SLFN5, SLIRP, SLIRP-OT1, SLITRK5, SLITRK6, SLMAP, SLMO2-ATP5E, SLTM, SLU7, SLX4, SLX4IP, SMAD3, SMAD4, SMAD5, SMAP1, SMAP2,
SMARCA2, SMARCA4, SMARCA5, SMARCAD1, SMARCC1, SMARCC2, SMARCD2, SMARCE1, SMC1A, SMC1B, SMC2, SMC3, SMC4, SMC5, SMCHD1, SMCO4, SMCR8, SMDT1, SMG1, SMG5, SMG7, SMG7-AS1, SMG8, SMG9, SMIM11,
SMIM12, SMIM13, SMIM14, SMIM15, SMIM19, SMIM20, SMIM26, SMIM29, SMIM3, SMIM5, SMIM7, SMIM8, SMIM9, SMPD2, SMPD3, SMPD4, SMPDL3A, SMTN, SMU1, SMURF1, SMYD2, SMYD5, SNAI1, SNAI2, SNAI3,
SNAP23, SNAP29, SNAP47, SNAPC1, SNAPC3, SNAPC4, SNAPC5, SNCG, SND1, SNED1, SNF8, SNHG1, SNHG12, SNHG20, SNHG29, SNHG3, SNHG32, SNHG4, SNHG5, SNHG6, SNHG8, SNIP1, SNORA11B, SNORA13, SNORA14A,
SNORA14B, SNORA16A, SNORA24, SNORA26, SNORA28, SNORA3A, SNORA44, SNORA50C, SNORA51, SNORA53, SNORA57, SNORA6, SNORA61, SNORA62, SNORA67, SNORA70, SNORA70C, SNORA70G, SNORA71A, SNORA71B, SNORA71D, SNORA7A, SNORA80B, SNORA84, SNORD101,
SNORD104, SNORD105B, SNORD115-2, SNORD115-22, SNORD115-23, SNORD115-3, SNORD116-10, SNORD116-8, SNORD12, SNORD12B, SNORD15A, SNORD16, SNORD18A, SNORD2, SNORD25, SNORD26, SNORD27, SNORD28, SNORD32B, SNORD36A, SNORD36C, SNORD38A, SNORD42A, SNORD42B, SNORD43,
SNORD45A, SNORD45C, SNORD46, SNORD48, SNORD49A, SNORD49B, SNORD4A, SNORD4B, SNORD50A, SNORD50B, SNORD54, SNORD55, SNORD56, SNORD57, SNORD58A, SNORD58B, SNORD58C, SNORD59A, SNORD60, SNORD61, SNORD68, SNORD72, SNORD74, SNORD75, SNORD76,
SNORD77, SNORD86, SNORD9, SNORD93, SNRK, SNRNP200, SNRNP25, SNRNP27, SNRNP35, SNRNP40, SNRNP48, SNRNP70, SNRPA, SNRPB, SNRPB2, SNRPC, SNRPD1, SNRPD2, SNRPD2P2, SNRPD3, SNRPE, SNRPF, SNRPG, SNTA1, SNTB1,
SNTB2, SNW1, SNX1, SNX11, SNX13, SNX14, SNX15, SNX16, SNX18, SNX19, SNX2, SNX21, SNX24, SNX27, SNX3, SNX30, SNX31, SNX5, SNX6, SOAT1, SOCS1, SOCS2, SOCS3, SOCS4, SOCS5,
SOD2, SOFU1, SOHLH2, SORBS1, SORCS1, SORD, SOS1, SOS2, SOST, SOWAHD, SOX18, SOX4, SP1, SP3, SP4, SP5, SP9, SPACA5, SPACA9, SPAG1, SPAG16, SPAG4, SPAG5, SPAG5-AS1, SPAG7,
SPAG9, SPART-AS1, SPAST, SPATA12, SPATA17, SPATA2, SPATA20, SPATA24, SPATA33, SPATA4, SPATA7, SPATS2, SPC24, SPC25, SPCS1, SPCS2, SPCS3, SPDEF, SPDL1, SPECC1L, SPEF1, SPEF2, SPEN, SPEN-AS1, SPG11,
SPG21, SPG7, SPHK1, SPHK2, SPIDR, SPIN1, SPIN3, SPIRE2, SPMIP8, SPN, SPNS1, SPOCD1, SPOP, SPOPL, SPOUT1, SPPL2A, SPPL2B, SPPL3, SPR, SPRED1, SPRING1, SPRTN, SPRY1, SPRY2, SPRYD4,
SPRYD7, SPSB1, SPSB3, SPTBN4, SPTLC1, SPTLC2, SPTSSA, SPTY2D1, SPX, SPZ1, SQLE, SRA1, SRBD1, SRCAP, SRD5A1, SRD5A3, SREBF1, SREBF2, SREK1, SREK1IP1, SRFBP1, SRGAP1, SRGN, SRM, SRMS,
SRP19, SRP54, SRP72, SRP9, SRPK1, SRPK2, SRPRA, SRRD, SRRM1, SRRM2, SRRM3, SRRT, SRSF1, SRSF10, SRSF11, SRSF2, SRSF4, SRSF5, SRSF6, SRSF7, SRSF8, SRSF9, SRXN1, SS18, SSB,
SSBP1, SSBP2, SSBP3, SSC5D, SSH2, SSMEM1, SSNA1, SSR1, SSR3, SSR4P1, SSU72, SSX2IP, ST13, ST20, ST20-AS1, ST20-MTHFS, ST3GAL2, ST3GAL3, ST3GAL5, ST6GAL1, ST6GALNAC1, ST7, ST7-AS1, ST7-OT4, ST7L,
ST8SIA1, ST8SIA6, STAG1, STAG2, STAG3, STAG3L4, STAM, STAM2, STAMBP, STAR, STARD3NL, STARD4, STARD5, STARD7, STARD9, STAT1, STAT2, STAT3, STAT5A, STAT5B, STAT6, STAU1, STAU2, STC1, STEAP1B,
STEEP1, STH, STIL, STIM1, STIM2, STIMATE, STIMATE-MUSTN1, STING1, STIP1, STK10, STK11IP, STK17A, STK25, STK26, STK35, STK38, STK38L, STK4, STK40, STMN3, STMP1, STN1, STOM, STOML2, STON2,
STPG1, STRA6, STRADA, STRADB, STRIP1, STRN, STRN3, STT3A, STT3B, STUB1, STX10, STX11, STX12, STX16, STX16-NPEPL1, STX17, STX18, STX1A, STX2, STX3, STX4, STX5, STX6, STXBP3, STXBP4,
STYX, SUB1, SUCLA2, SUCLG1, SUCLG2, SUCNR1, SUDS3, SUFU, SUGCT, SUGP1, SUGP2, SUGT1, SULF1, SULT1C4, SULT2B1, SULT6B1, SUMF1, SUMF2, SUMO1P3, SUMO2, SUMO3, SUN1, SUN5, SUOX, SUPT3H,
SUPT5H, SUPT6H, SUPT7L, SUPV3L1, SURF6, SUSD1, SUSD2, SUSD3, SUV39H2, SUZ12, SVBP, SVOP, SWAP70, SWI5, SWSAP1, SWT1, SYAP1, SYCE2, SYCP2, SYCP2L, SYDE2, SYF2, SYK, SYMPK, SYN2,
SYNC, SYNCRIP, SYNDIG1L, SYNE3, SYNGAP1, SYNGR4, SYNJ1, SYNJ2, SYNRG, SYP, SYPL1, SYS1, SYS1-DBNDD2, SYT10, SYT11, SYT13, SYTL2, SYTL3, SYTL5, SZRD1, TAB1, TAB3, TAC3, TACC2, TACO1,
TACR2, TACR3, TADA1, TADA2A, TADA3, TAF1, TAF11, TAF12, TAF13, TAF15, TAF1A, TAF1B, TAF1C, TAF1D, TAF3, TAF4, TAF4B, TAF5, TAF5L, TAF6, TAF6L, TAF7, TAF8, TAF9, TAF9B,
TAGLN2, TAL2, TALDO1, TAMM41, TANGO6, TAOK1, TAOK2, TAOK3, TARBP2, TARDBP, TARM1, TARS1, TARS2, TARS3, TAS2R41, TASOR, TASOR2, TASP1, TATDN1, TATDN2, TATDN3, TAX1BP1, TAX1BP3, TBC1D10B, TBC1D12,
TBC1D13, TBC1D15, TBC1D17, TBC1D19, TBC1D2, TBC1D20, TBC1D23, TBC1D3, TBC1D30, TBC1D31, TBC1D32, TBC1D3F, TBC1D5, TBC1D7, TBC1D9B, TBCA, TBCB, TBCC, TBCCD1, TBCD, TBCE, TBCK, TBK1, TBL1X, TBL2,
TBL3, TBP, TBPL1, TBX10, TBX18, TBX6, TBXA2R, TBXAS1, TCAF1, TCAIM, TCEA1, TCEA2, TCEA3, TCEAL1, TCEANC, TCEANC2, TCERG1, TCF12, TCF15, TCF24, TCF25, TCFL5, TCIM, TCIRG1, TCL1A,
TCP1, TCP11L1, TCTA, TCTN1, TCTN3, TDG, TDP1, TDP2, TDRD1, TDRD3, TDRD5, TDRG1, TDRKH, TEAD1, TEAD2, TEAD3, TEAD4, TEC, TECPR2, TECR, TEDC1, TEF, TEKT4, TEKT4P2, TEKTIP1,
TEN1, TEN1-CDK3, TENT2, TENT4B, TENT5A, TENT5B, TEP1, TERB1, TERC, TERF1, TERF2, TERF2IP, TERT, TES, TESK1, TESK2, TET1, TEX10, TEX14, TEX19, TEX2, TEX22, TEX28, TEX30, TEX38,
TEX9, TFAM, TFB1M, TFB2M, TFCP2, TFE3, TFEB, TFG, TFPI, TFPT, TFR2, TFRC, TGDS, TGFB1, TGFB1I1, TGFB2, TGFB3, TGFBR2, TGIF2, TGIF2-RAB5IF, TGOLN2, TGS1, THADA, THAP1, THAP11,
THAP12, THAP2, THAP4, THAP5, THAP6, THAP7, THAP7-AS1, THAP8, THAP9, THBS3, THEM4, THEM6, THG1L, THNSL1, THOC2, THOC5, THOP1, THPO, THRAP3, THUMPD1, THUMPD2, THUMPD3, TIA1, TIAL1, TIAM1,
TICAM1, TICAM2, TICRR, TIFA, TIGAR, TIGD1, TIGD2, TIGD4, TIGD5, TIGD6, TIGD7, TIMELESS, TIMM10, TIMM13, TIMM17A, TIMM21, TIMM22, TIMM44, TIMM8A, TIMM8B, TIMM9, TIMMDC1, TINF2, TIPARP, TIPARP-AS1,
TIPE1, TIPIN, TIPRL, TK1, TK2, TKTL1, TLCD1, TLE3, TLE6, TLK2, TLL1, TLL2, TLN2, TLNRD1, TLR5, TLR6, TLX3, TM2D1, TM2D2, TM4SF1, TM4SF19, TM4SF19-DYNLT2B, TM7SF3, TM9SF1, TM9SF2,
TM9SF4, TMA16, TMA7, TMBIM4, TMBIM6, TMC4, TMCO1, TMCO4, TMCO6, TMED1, TMED10, TMED2, TMED4, TMED5, TMED7, TMED7-TICAM2, TMED8, TMED9, TMEFF1, TMEM101, TMEM106B, TMEM106C, TMEM108, TMEM109, TMEM11,
TMEM114, TMEM116, TMEM117, TMEM120B, TMEM123, TMEM126A, TMEM126B, TMEM127, TMEM128, TMEM131L, TMEM135, TMEM138, TMEM143, TMEM144, TMEM14A, TMEM14B, TMEM14C, TMEM160, TMEM161A, TMEM161B, TMEM165, TMEM167A, TMEM167B, TMEM168, TMEM170A,
TMEM170B, TMEM175, TMEM179B, TMEM18, TMEM181, TMEM183A, TMEM183BP, TMEM184C, TMEM185A, TMEM185B, TMEM186, TMEM192, TMEM198, TMEM198B, TMEM200C, TMEM204, TMEM205, TMEM207, TMEM208, TMEM214, TMEM216, TMEM219, TMEM221, TMEM222, TMEM230,
TMEM231, TMEM234, TMEM239, TMEM242, TMEM243, TMEM245, TMEM248, TMEM250, TMEM259, TMEM26, TMEM260, TMEM263, TMEM267, TMEM268, TMEM33, TMEM38A, TMEM38B, TMEM39A, TMEM39B, TMEM40, TMEM41A, TMEM41B, TMEM42, TMEM44, TMEM45A,
TMEM50A, TMEM50B, TMEM51, TMEM51-AS1, TMEM53, TMEM59, TMEM60, TMEM62, TMEM64, TMEM65, TMEM68, TMEM69, TMEM70, TMEM71, TMEM79, TMEM80, TMEM82, TMEM87A, TMEM87B, TMEM88, TMEM91, TMEM92, TMEM94, TMEM97, TMEM9B,
TMF1, TMLHE, TMOD3, TMPO, TMPPE, TMPRSS11F, TMPRSS12, TMSB10, TMSB4X, TMTC3, TMTC4, TMUB2, TMX2, TMX2-CTNND1, TMX3, TMX4, TNFAIP1, TNFAIP8, TNFRSF10A, TNFRSF10A-DT, TNFRSF10B, TNFRSF14, TNFRSF1B, TNFRSF21, TNFRSF6B,
TNFRSF8, TNFSF9, TNK1, TNKS, TNNC2, TNNI3, TNPO1, TNPO2, TNPO3, TNRC18, TNRC6B, TOB1, TOB2, TOB2P1, TOE1, TOGARAM1, TOLLIP, TOM1, TOM1L1, TOMM20, TOMM34, TOMM40, TOMM40L, TOMM5, TOMM6,
TOMM7, TOMM70, TOP1, TOP2A, TOP2B, TOP3A, TOP3B, TOPORS, TOR1A, TOR1AIP1, TOR1AIP2, TOR1B, TOR2A, TOR4A, TOX2, TOX4, TP53, TP53BP2, TP53I3, TP53INP2, TP53RK, TPBG, TPCN1, TPD52, TPD52L1,
TPD52L2, TPGS1, TPGS2, TPH2, TPI1P2, TPK1, TPMT, TPP1, TPP2, TPPP3, TPR, TPRA1, TPRKB, TPST2, TPT1, TPTEP1, TPX2, TRA2A, TRA2B, TRADD, TRAF2, TRAF3IP2-AS1, TRAF6, TRAF7, TRAFD1,
TRAK1, TRAK2, TRAM1, TRAM1L1, TRAM2, TRANK1, TRAPPC1, TRAPPC10, TRAPPC11, TRAPPC12, TRAPPC13, TRAPPC2, TRAPPC2B, TRAPPC3, TRAPPC4, TRAPPC5, TRAPPC6B, TRAPPC8, TRAPPC9, TRDMT1, TREML1, TREML5P, TRERF1, TREX1, TRIAP1,
TRIB1, TRIM21, TRIM22, TRIM23, TRIM24, TRIM25, TRIM28, TRIM3, TRIM32, TRIM33, TRIM35, TRIM37, TRIM38, TRIM4, TRIM41, TRIM44, TRIM45, TRIM46, TRIM47, TRIM5, TRIM56, TRIM58, TRIM59, TRIM68, TRIM69,
TRIM7, TRIM71, TRIM72, TRIM8, TRIO, TRIP11, TRIP13, TRIP4, TRIP6, TRIQK, TRIR, TRIT1, TRMO, TRMT10A, TRMT10B, TRMT10C, TRMT11, TRMT112, TRMT13, TRMT1L, TRMT2A, TRMT2B, TRMT44, TRMT5, TRMT6,
TRMT61B, TRNAU1AP, TRNT1, TRO, TROAP, TRPC1, TRPC4AP, TRPM4, TRPM7, TRRAP, TSACC, TSC22D1, TSC22D2, TSC22D3, TSC22D4, TSEN15, TSEN34, TSFM, TSG1, TSGA10, TSLIG1, TSLIG2, TSLIG3A, TSLIG3B, TSLIG3C,
TSN, TSNAX, TSNAX-DISC1, TSNAXIP1, TSPAN19, TSPAN2, TSPAN3, TSPAN4, TSPYL1, TSPYL2, TSPYL4, TSR2, TSSC4, TSSK3, TTBK2, TTC1, TTC12, TTC13, TTC14, TTC16, TTC17, TTC19, TTC21B, TTC23, TTC23L,
TTC27, TTC3, TTC31, TTC32, TTC33, TTC36, TTC41P, TTC5, TTC8, TTC9B, TTC9C, TTF2, TTI1, TTI2, TTK, TTLL1, TTLL10, TTLL11, TTLL12, TTLL13, TTLL4, TTPAL, TUB, TUBA1A, TUBA1B,
TUBA1C, TUBAL3, TUBB1, TUBB2A, TUBB6, TUBD1, TUBE1, TUBG1, TUBG2, TUBGCP3, TUBGCP4, TUBGCP5, TUFT1, TUG1, TULP2, TULP3, TULP4, TUSC1, TUSC2, TUT1, TUT4, TUT7, TWF1, TWF2, TWSG1,
TXLNA, TXLNB, TXLNG, TXN, TXNDC11, TXNDC12, TXNDC15, TXNDC16, TXNDC17, TXNDC5, TXNDC9, TXNL1, TYK2, TYMS, TYMSOS, TYRO3P, TYW2, TYW3, TYW5, U2AF1, U2AF1L4, U2SURP, UAP1, UBA2, UBA3,
UBA52, UBA6, UBAC1, UBAC2, UBAC2-AS1, UBALD1, UBALD2, UBAP1, UBAP2, UBAP2L, UBASH3A, UBB, UBC, UBE2A, UBE2B, UBE2C, UBE2D2, UBE2D3, UBE2D4, UBE2F, UBE2F-SCLY, UBE2G1, UBE2G2, UBE2I, UBE2J1,
UBE2K, UBE2M, UBE2N, UBE2Q1, UBE2QL1, UBE2R2, UBE2S, UBE2T, UBE2V1, UBE2V2, UBE2W, UBE2Z, UBE3A, UBE3D, UBE4A, UBE4B, UBFD1, UBIAD1, UBL5, UBL7, UBLCP1, UBN1, UBN2, UBOX5, UBP1,
UBQLN1, UBQLN2, UBQLN3, UBQLN4, UBR1, UBR2, UBR3, UBR4, UBR5, UBR7, UBTD1, UBTF, UBXN2A, UBXN4, UBXN6, UBXN7, UBXN8, UCA1, UCHL3, UCHL5, UCK2, UCKL1, UCN3, UEVLD, UFD1,
UFL1, UFM1, UFSP1, UFSP2, UGCG, UGDH, UGGT1, UGGT2, UGP2, UHMK1, UHRF2, UIMC1, ULBP1, ULK2, ULK4, UMPS, UNC119B, UNC13B, UNC13D, UNC45A, UNC50, UNC5B, UNC79, UNG, UNK,
UPF1, UPF2, UPF3A, UPF3B, UPK2, UPP1, UPRT, UQCC1, UQCC2, UQCC3, UQCC4, UQCC6, UQCR10, UQCRB, UQCRC2, UQCRFS1, UQCRH, UQCRQ, URB1, URB1-DT, URB2, URGCP, UROD, UROS, USE1,
USF1, USH1G, USO1, USP1, USP12, USP14, USP15, USP16, USP19, USP22, USP24, USP25, USP28, USP3, USP30, USP31, USP32, USP33, USP34, USP36, USP37, USP38, USP39, USP4, USP42,
USP43, USP46, USP47, USP48, USP49, USP5, USP51, USP53, USP7, USP8, USP9X, USPL1, UTP11, UTP14A, UTP15, UTP18, UTP20, UTP23, UTP25, UTP3, UTP4, UTP6, UTS2B, UVRAG, UXS1,
UXT, VAMP1, VAMP2, VAMP3, VAMP4, VANGL1, VAPB, VASP, VAV1, VAX2, VBP1, VCF1, VCF2, VCL, VCP, VCPIP1, VCPKMT, VDAC2, VDAC3, VEZT, VGF, VHL, VIM, VIPAS39, VIRMA,
VKORC1, VMA12, VMA21, VMA22, VMAC, VMO1, VMP1, VOPP1, VPS11, VPS13A, VPS13B, VPS13C, VPS16, VPS18, VPS25, VPS26A, VPS26C, VPS29, VPS33A, VPS33B, VPS35, VPS35L, VPS36, VPS37A, VPS39,
VPS45, VPS4A, VPS4B, VPS50, VPS53, VPS54, VPS72, VPS8, VPS9D1, VRK2, VRK3, VSIG10L, VSIR, VTA1, VTCN1, VTN, VTRNA1-1, VTRNA1-2, VTRNA1-3, VWA5B1, VWA8, VWDE, WAC, WAPL, WARS2,
WASF1, WASF2, WASHC2C, WASHC3, WASHC4, WASHC5, WASL, WBP2, WBP4, WDCP, WDFY2, WDHD1, WDPCP, WDR1, WDR11, WDR12, WDR13, WDR17, WDR18, WDR19, WDR20, WDR24, WDR26, WDR27, WDR3,
WDR31, WDR33, WDR36, WDR4, WDR41, WDR43, WDR44, WDR45, WDR47, WDR48, WDR53, WDR59, WDR5B, WDR6, WDR62, WDR7, WDR70, WDR74, WDR75, WDR77, WDR81, WDR82, WDR83, WDR83OS, WDR87,
WDR89, WDSUB1, WDTC1, WEE1, WFDC3, WHAMM, WIPF2, WIPF3, WIPI1, WIPI2, WNK1, WNK3, WNK4, WNT2B, WNT5B, WRAP53, WRN, WRNIP1, WT1, WT1-AS, WTAP, WWC2, WWC2-AS2, WWOX, WWP1,
XAB2, XBP1, XCR1, XIAP, XIRP2, XK, XKR6, XKR7, XKR8, XKR9, XPNPEP3, XPO1, XPO4, XPO5, XPO6, XPOT, XPR1, XRCC1, XRCC2, XRCC4, XRCC5, XRCC6, XRN1, XRRA1, XTBD1,
XXYLT1, XYLB, YAE1, YAF2, YARS1, YARS2, YBEY, YBX1, YBX3, YDJC, YEATS2, YEATS4, YES1, YIF1B, YIPF3, YIPF4, YIPF5, YIPF6, YJU2, YJU2B, YKT6, YLPM1, YME1L1, YOD1, YPEL1,
YPEL2, YPEL3, YPEL4, YPEL5, YRDC, YTHDC1, YTHDC2, YTHDF1, YTHDF2, YTHDF3, YWHAB, YWHAE, YWHAG, YWHAH, YWHAH-AS1, YWHAQ, YWHAZ, YY1AP1, ZBBX, ZBED1, ZBED11, ZBED5, ZBED6, ZBED8, ZBED8L,
ZBP1, ZBTB1, ZBTB11, ZBTB14, ZBTB16, ZBTB17, ZBTB2, ZBTB21, ZBTB24, ZBTB25, ZBTB26, ZBTB3, ZBTB33, ZBTB34, ZBTB35, ZBTB37, ZBTB39, ZBTB4, ZBTB40, ZBTB41, ZBTB43, ZBTB45, ZBTB49, ZBTB5, ZBTB6,
ZBTB7B, ZBTB8A, ZC2HC1A, ZC2HC1C, ZC3H10, ZC3H11A, ZC3H12D, ZC3H13, ZC3H14, ZC3H3, ZC3H4, ZC3H6, ZC3H7A, ZC3H8, ZC3HAV1, ZC3HAV1L, ZCCHC12, ZCCHC14, ZCCHC17, ZCCHC18, ZCCHC2, ZCCHC3, ZCCHC4, ZCCHC7, ZCCHC8,
ZCCHC9, ZCRB1, ZCWPW1, ZDHHC12, ZDHHC14, ZDHHC16, ZDHHC17, ZDHHC3, ZDHHC5, ZDHHC7, ZEB1, ZEB1-AS1, ZER1, ZFAND1, ZFAND3, ZFAND4, ZFAND5, ZFAND6, ZFAS1, ZFC3H1, ZFP1, ZFP14, ZFP28, ZFP30, ZFP36,
ZFP36L2, ZFP37, ZFP41, ZFP62, ZFP64, ZFP69, ZFP69B, ZFP91, ZFP91-CNTF, ZFPM1, ZFPM2, ZFR, ZFX, ZFYVE1, ZFYVE16, ZFYVE19, ZFYVE26, ZFYVE27, ZFYVE28, ZFYVE9, ZGLP1, ZGPAT, ZGRF1, ZHX1, ZHX1-C8orf76,
ZIC2, ZIC3, ZIC5, ZKSCAN1, ZKSCAN2, ZKSCAN3, ZKSCAN4, ZKSCAN5, ZKSCAN7, ZKSCAN8, ZMAT1, ZMAT2, ZMAT3, ZMAT4, ZMAT5, ZMIZ1, ZMIZ2, ZMPSTE24, ZMYM1, ZMYM3, ZMYM4, ZMYM5, ZMYM6, ZMYND12, ZMYND8,
ZNF10, ZNF100, ZNF112, ZNF114, ZNF117, ZNF12, ZNF133, ZNF134, ZNF136, ZNF14, ZNF140, ZNF142, ZNF143, ZNF146, ZNF148, ZNF160, ZNF165, ZNF169, ZNF17, ZNF174, ZNF175, ZNF18, ZNF180, ZNF181, ZNF182,
ZNF184, ZNF189, ZNF195, ZNF197, ZNF2, ZNF200, ZNF202, ZNF204P, ZNF207, ZNF211, ZNF212, ZNF213, ZNF214, ZNF215, ZNF219, ZNF22, ZNF22-AS1, ZNF221, ZNF223, ZNF224, ZNF225, ZNF226, ZNF229, ZNF23, ZNF230,
ZNF234, ZNF235, ZNF239, ZNF24, ZNF248, ZNF25, ZNF250, ZNF251, ZNF252P, ZNF252P-AS1, ZNF253, ZNF256, ZNF26, ZNF260, ZNF263, ZNF264, ZNF266, ZNF268, ZNF271P, ZNF274, ZNF276, ZNF280A, ZNF280B, ZNF280C, ZNF280D,
ZNF281, ZNF282, ZNF283, ZNF284, ZNF285, ZNF286A, ZNF287, ZNF292, ZNF296, ZNF3, ZNF30, ZNF300, ZNF302, ZNF304, ZNF317, ZNF318, ZNF32, ZNF322, ZNF324B, ZNF326, ZNF331, ZNF335, ZNF337, ZNF33A, ZNF33B,
ZNF34, ZNF341, ZNF343, ZNF346, ZNF35, ZNF350, ZNF354A, ZNF354B, ZNF362, ZNF367, ZNF37A, ZNF37BP, ZNF385A, ZNF391, ZNF394, ZNF395, ZNF396, ZNF397, ZNF398, ZNF408, ZNF41, ZNF410, ZNF414, ZNF416, ZNF417,
ZNF420, ZNF425, ZNF426, ZNF428, ZNF429, ZNF432, ZNF436, ZNF436-AS1, ZNF438, ZNF44, ZNF440, ZNF441, ZNF442, ZNF443, ZNF444, ZNF445, ZNF446, ZNF449, ZNF45, ZNF451, ZNF460, ZNF470, ZNF471, ZNF473, ZNF473CR,
ZNF48, ZNF483, ZNF484, ZNF485, ZNF487, ZNF488, ZNF490, ZNF493, ZNF497, ZNF500, ZNF501, ZNF502, ZNF506, ZNF510, ZNF512, ZNF517, ZNF518A, ZNF518B, ZNF526, ZNF530, ZNF542P, ZNF543, ZNF546, ZNF547, ZNF548,
ZNF551, ZNF554, ZNF555, ZNF557, ZNF559, ZNF559-ZNF177, ZNF561, ZNF562, ZNF564, ZNF565, ZNF566, ZNF567, ZNF568, ZNF569, ZNF57, ZNF570, ZNF571, ZNF573, ZNF575, ZNF576, ZNF577, ZNF580, ZNF582, ZNF583, ZNF584,
ZNF585A, ZNF586, ZNF589, ZNF592, ZNF593, ZNF594, ZNF595, ZNF599, ZNF600, ZNF606, ZNF607, ZNF609, ZNF611, ZNF613, ZNF614, ZNF615, ZNF616, ZNF619, ZNF620, ZNF621, ZNF623, ZNF624, ZNF627, ZNF628, ZNF630,
ZNF638, ZNF639, ZNF644, ZNF646, ZNF649, ZNF652, ZNF653, ZNF655, ZNF663P, ZNF667, ZNF668, ZNF669, ZNF670, ZNF670-ZNF695, ZNF671, ZNF672, ZNF674, ZNF675, ZNF678, ZNF681, ZNF682, ZNF683, ZNF684, ZNF687, ZNF688,
ZNF689, ZNF69, ZNF691, ZNF695, ZNF696, ZNF697, ZNF700, ZNF701, ZNF703, ZNF706, ZNF708, ZNF714, ZNF718, ZNF736, ZNF74, ZNF740, ZNF746, ZNF749, ZNF75A, ZNF764, ZNF766, ZNF767P, ZNF771, ZNF772, ZNF773,
ZNF774, ZNF776, ZNF778, ZNF780A, ZNF780B, ZNF782, ZNF783, ZNF785, ZNF786, ZNF787, ZNF79, ZNF791, ZNF792, ZNF793, ZNF799, ZNF8, ZNF800, ZNF805, ZNF808, ZNF81, ZNF815P, ZNF816, ZNF816-ZNF321P, ZNF823, ZNF829,
ZNF83, ZNF830, ZNF833P, ZNF837, ZNF839, ZNF84, ZNF841, ZNF845, ZNF846, ZNF847P, ZNF85, ZNF850, ZNF879, ZNF880, ZNF92, ZNF93, ZNFX1, ZNG1C, ZNG1E, ZNHIT1, ZNHIT2, ZNHIT3, ZNHIT6, ZNRF1, ZNRF2,
ZP3, ZPR1, ZRANB2, ZRANB2-AS1, ZRANB3, ZRSR2, ZSCAN12, ZSCAN12P1, ZSCAN2, ZSCAN21, ZSCAN23, ZSCAN25, ZSCAN26, ZSCAN29, ZSCAN30, ZSCAN31, ZSCAN32, ZSCAN9, ZSWIM2, ZSWIM3, ZSWIM5, ZSWIM6, ZSWIM7, ZUP1, ZW10,
ZWILCH, ZWINT, ZYG11A, ZYG11B, ZYX, ZZEF1, ZZZ3
